microRNA set: stretch-activated, monoatomic cation-selective, calcium channel activity (GO:0015275)
Species: Homo sapiens
Database: miEAA, GO Annotations indirect mature

microRNAs (9):
hsa-miR-6753-3p, hsa-miR-7107-3p, hsa-miR-4709-5p, hsa-miR-421, hsa-miR-3157-5p, hsa-miR-6787-3p, hsa-miR-16-5p, hsa-miR-335-5p, hsa-miR-4691-3p
